normal cytochrome-c oxidase activity
Schizosaccharomyces pombe, PomBase single-locus phenotype annotations

A molecular function phenotype in which the observed rate of cytochrome-c oxidase activity is normal (i.e. indistinguishable from wild type).

Identifier: FYPO:0004017
Parent terms: is a normal catalytic activity

Genes whose perturbation gives this phenotype (1):
- var1 (mitochondrial ribosomal small subunit Var1): urfa-anaR-6 (partial_amino_acid_deletion, Not assayed or wild type, Enzyme assay data) PMID:2065367
